# PMC4288173-supp Gku1278 nar-02107-v-2014-File010.xlsx-Up In All Samples-Up In Cytoplasmic Nuclear

Organism: Homo sapiens
Source: Enrichr library Rummagene signatures
Set type: gene sets mined from supplementary tables of open-access papers
Resource: https://rummagene.com/

Labelled up (79):
- POLD1 (DNA polymerase delta 1, catalytic subunit)
- HIPK1 (homeodomain interacting protein kinase 1)
- HYOU1 (hypoxia up-regulated 1)
- FBXO38 (F-box protein 38)
- PALLD (palladin, cytoskeletal associated protein)
- USP20 (ubiquitin specific peptidase 20)
- PDE4DIP (phosphodiesterase 4D interacting protein)
- NPPB (natriuretic peptide B)
- IQGAP3 (IQ motif containing GTPase activating protein 3)
- FEM1B (fem-1 homolog B)
- HNRNPH2 (heterogeneous nuclear ribonucleoprotein H2)
- TRAF7 (TNF receptor associated factor 7)
- STRIP1 (striatin interacting protein 1)
- ELF1 (E74 like ETS transcription factor 1)
- CYTH3 (cytohesin 3)
- AGAP1 (ArfGAP with GTPase domain, ankyrin repeat and PH domain 1)
- GNPTG (N-acetylglucosamine-1-phosphate transferase subunit gamma)
- BZW1 (basic leucine zipper and W2 domains 1)
- CENATAC (centrosomal AT-AC splicing factor)
- STK3 (serine/threonine kinase 3)
- WDR24 (WD repeat domain 24)
- ZBTB17 (zinc finger and BTB domain containing 17)
- MAPK8 (mitogen-activated protein kinase 8)
- CDH13 (cadherin 13)
- RIC1 (RIC1 partner of RAB6A GEF complex)
- POLG (DNA polymerase gamma, catalytic subunit)
- MAP4K2 (mitogen-activated protein kinase kinase kinase kinase 2)
- SNX5 (sorting nexin 5)
- DMTF1 (cyclin D binding myb like transcription factor 1)
- RBM15 (RNA binding motif protein 15)
- TNS3 (tensin 3)
- PLCB3 (phospholipase C beta 3)
- ATF2 (activating transcription factor 2)
- NEK7 (NIMA related kinase 7)
- SCML2 (Scm polycomb group protein like 2)
- RANBP6 (RAN binding protein 6)
- ARHGEF2 (Rho/Rac guanine nucleotide exchange factor 2)
- SLC25A24 (solute carrier family 25 member 24)
- HLTF (helicase like transcription factor)
- INPP5E (inositol polyphosphate-5-phosphatase E)
- ITGB1 (integrin subunit beta 1)
- MED15 (mediator complex subunit 15)
- ATF7IP (activating transcription factor 7 interacting protein)
- SYVN1 (synoviolin 1)
- ARAP1 (ArfGAP with RhoGAP domain, ankyrin repeat and PH domain 1)
- UGCG (UDP-glucose ceramide glucosyltransferase)
- PI4KA (phosphatidylinositol 4-kinase alpha)
- ATE1 (arginyltransferase 1)
- SGSM3 (small G protein signaling modulator 3)
- ACTR1B (actin related protein 1B)
- NEDD4L (NEDD4 like E3 ubiquitin protein ligase)
- SUGP2 (SURP and G-patch domain containing 2)
- CPSF1 (cleavage and polyadenylation specific factor 1)
- CHFR (checkpoint with forkhead and ring finger domains)
- AGO2 (argonaute RISC catalytic component 2)
- ESPL1 (extra spindle pole bodies like 1, separase)
- TONSL (tonsoku like, DNA repair protein)
- TCF12 (transcription factor 12)
- GALT (galactose-1-phosphate uridylyltransferase)
- XRCC1 (X-ray repair cross complementing 1)
- SEC24A (SEC24 homolog A, COPII component)
- HEG1 (heart development protein with EGF like domains 1)
- FLNA (filamin A)
- TP73 (tumor protein p73)
- VPS28 (VPS28 subunit of ESCRT-I)
- PAX3 (paired box 3)
- AGRN (agrin)
- H1-0 (H1.0 linker histone)
- GTF2A1 (general transcription factor IIA subunit 1)
- PILRB (paired immunoglobin like type 2 receptor beta)
- LLGL1 (LLGL scribble cell polarity complex component 1)
- G3BP2 (G3BP stress granule assembly factor 2)
- MED23 (mediator complex subunit 23)
- HIF1A (hypoxia inducible factor 1 subunit alpha)
- SP100 (SP100 nuclear body protein)
- ZNF451 (zinc finger protein 451)
- PKN3 (protein kinase N3)
- FLII (FLII actin remodeling protein)
- DDX39A (DExD-box helicase 39A)

Study: PMC4288173
